# epigenetic

Organism: Homo sapiens
Source: Harmonizome dataset GeneRIF Biological Term Annotations
Set type: biological term
Association: gene-biological term associations from literature-supported statements describing functions of genes
Measurement: association by literature curation

Genes (809):
ABCA1, ABCB1, ABCG2, ABL1, ABO, ACE, ADAM12, ADAM19, ADAMTS18, ADAMTS4, ADAMTS9, ADAR, ADCY3, ADCYAP1R1, ADGRG6, ADH1B, ADH1C, ADRB3, AHRR, AICDA, AIM2, AJAP1, AKAP12, AKT1, AKT2,
ALK, ALOX5, ALX4, ANG, ANGPTL2, ANPEP, APC, APCDD1, APOBEC3A, APOBEC3C, APP, AQP5, AR, ARFGEF1, ARID1B, ARID3B, ARID4A, ARRB1, AS3MT, ASH2L, ASS1, ATF7IP, ATF7IP2, ATM, ATP1A3,
ATP1B2, ATP2B1, ATXN2, ATXN8, AXIN2, B4GALNT2, BAALC, BAK1, BAMBI, BARD1, BAX, BDNF, BEX1, BEX2, BIK, BMAL1, BMI1, BMP2, BMP6, BMP8B, BNIP3, BRAF, BRCA1, BRMS1, BTG4,
C1GALT1C1, CADM1, CAGE1, CALCA, CAMK2B, CAMP, CASP1, CASP3, CASP8, CASR, CAV1, CAV2, CAVIN3, CBFB, CBX1, CBX5, CCL26, CCN2, CCND1, CCR5, CCR6, CCR7, CD14, CD34, CD3G,
CD40LG, CD44, CD47, CD7, CD70, CD8A, CD8B, CD9, CDC73, CDH1, CDH11, CDK1, CDK10, CDK2, CDK2AP1, CDK6, CDKN1A, CDKN1C, CDKN2A, CDKN2B, CDKN2B-AS1, CDX1, CDYL, CEBPA, CENPA,
CENPF, CHD5, CHEK2, CHFR, CHRNB4, CHUK, CIDEB, CIITA, CITED1, CLDN11, CLDN4, CLU, CMKLR2-AS, CMTM5, CNMD, COL15A1, COL17A1, COL2A1, COMT, CRABP2, CREB1, CREM, CRH, CRYAA, CSAG2,
CST6, CTAG1B, CTCF, CTCFL, CTNNB1, CTNNBIP1, CTTN, CUL4B, CUL5, CXCL1, CXCL10, CXCL12, CXCL14, CXCL8, CXCR4, CYLD, CYP17A1, CYP19A1, CYP1A2, CYP24A1, CYP2E1, CYP7A1, DAB2IP, DACT2, DACT3,
DAPK1, DAXX, DAZL, DCC, DDAH2, DERL3, DIO3, DIRAS3, DKK3, DLC1, DLEC1, DLK1, DLX3, DNAAF4, DNAJB6, DNAJC15, DNMT1, DNMT3A, DNMT3B, DNMT3L, DOCK4, DOK4, DOK7, DPP4, DPPA3,
DPYD, DSP, DTL, DUOX1, DUOX2, DUX4L1, E2F1, EDN1, EDN2, EDN3, EDNRB, EGF, EGFR, EGLN1, EGLN2, EGLN3, EGR1, EHMT1, EHMT2, ELOVL2, EMP3, EN1, EP300, EPB41L3, EPCAM,
EPHA1, EPHA2, EPHA5, EPHA7, EPHB2, EPHX1, EPHX2, ERBB2, ERCC3, ERCC5, ERG, ERVW-1, ESR1, ESR2, ETS1, EXT1, EZH2, F7, FALEC, FAM43B, FANCD2, FANCF, FASN, FBP1, FERMT2,
FEZF1, FGFR2, FHIT, FHL1, FLT1, FLT3, FMR1, FOLH1, FOXA1, FOXA2, FOXE1, FOXM1, FOXP3, FRG1, FTO, FXN, GABRB1, GABRB2, GABRE, GAD1, GADD45A, GADD45B, GADD45G, GAST, GATA3,
GATA4, GATA5, GDF15, GFAP, GFI1, GH1, GHSR, GJA1, GKN1, GKN2, GLI1, GLS2, GNAS, GPR26, GPX3, GRB2, GRHL2, GSTM1, GSTM5, GSTP1, H19, H2AC20, H2AZ1, H3-3A, H3-4,
H3C15, H3C7, H4C16, HAS2-AS1, HBB, HCG9, HDAC1, HDAC2, HDAC3, HDAC4, HDAC6, HDAC7, HDAC9, HHIP, HIC1, HIF1A, HIF1AN, HINT1, HIPK1, HLA-G, HLTF, HMCES, HMGB1, HNF1A, HNF1B,
HOTAIR, HOXA4, HOXA5, HOXA9, HOXB13, HOXB4, HRAS, HRK, HSD11B2, HSF1, HSPA2, HTATIP2, HTR1A, HTR2A, ID1, IDH1, IDH2, IFITM1, IFNA1, IFNG, IFNK, IFNLR1, IGF1, IGF1R, IGF2,
IGF2R, IGFBP3, IGFBP4, IGFBP7, IGK, IKZF1, IL12A, IL12RB2, IL13, IL17A, IL17F, IL1B, IL2, IL2RA, IL32, IL6, IL6ST, ILK, INS, IRAK1, IRF5, IRF7, IRF8, ITGA9, JAG1,
JUN, KAT5, KCNK9, KCNQ1, KCNQ1OT1, KDM1A, KDM2A, KDM3A, KDM4C, KDM5A, KDM5B, KDM6A, KDM6B, KDR, KEAP1, KISS1, KIT, KL, KLF11, KLF4, KLF6, KLHDC7B, KLRK1, KMT2A, KMT5A,
KMT5B, KRAS, L1CAM, LAMB3, LAMC2, LARGE1, LARS2, LEP, LGALS1, LGR4, LHCGR, LHX6, LIF, LIN28A, LINC-PINT, LMNA, LMO1, LOXL1, LPL, LRP1B, LRRC3B, LTA, LTF, MAGEA1, MAL,
MAOA, MAOB, MAPK13, MAPK8, MBD1, MBD2, MBD3, MCL1, MDM2, MECOM, MECP2, MED12, MED19, MED26, MEF2C, MEG3, MET, MGMT, MIR101-1, MIR101-2, MIR10A, MIR122, MIR124-1, MIR129-2, MIR139,
MIR141, MIR145, MIR152, MIR17, MIR181B1, MIR182, MIR185, MIR199A1, MIR199B, MIR200A, MIR200B, MIR203A, MIR205, MIR21, MIR212, MIR219A1, MIR22, MIR224, MIR23B, MIR29C, MIR34A, MIR34B, MIR34C, MIR369, MIR370,
MIR371A, MIR372, MIR374A, MIR375, MIR376C, MIR429, MIR449A, MIR452, MIR487B, MIR512-1, MIR512-2, MIR568, MIR632, MIR99A, MIRLET7A1, MIRLET7C, MIRLET7E, MLH1, MMACHC, MME, MMP10, MMP14, MMP2, MMP3, MPP3,
MRPL41, MS4A1, MSH2, MSH3, MSH6, MSMB, MSX1, MT3, MTA1, MTAP, MTHFR, MTNR1A, MTO1, MUC1, MUC17, MUC5B, MUTYH, MYB, MYC, MYCN, MYEOV, MYO18B, MYOCD, NAMPT, NCOA4,
NDN, NDUFB6, NEFH, NEWENTRY, NF1, NFATC1, NFE2, NFE2L2, NFIL3, NFKB1, NOS3, NOTCH1, NPM1, NPY, NR3C1, NRAS, NRG1, NSD1, NSUN4, NT5E, NTRK3, NUMB, OGG1, OGT, OPCML,
OPRM1, OSCP1, OSMR, OXTR, PAG1, PARP1, PAWR, PAX2, PAX5, PAX6, PCDH10, PCDH11X, PCDH8, PDCD1, PDE1A, PDGFB, PDPN, PDX1, PEBP1, PER1, PGR, PIK3CA, PIN1, PITX2, PIWIL1,
PKD1, PKM, PLK1, PLK4, PMAIP1, PML, POMC, PON1, POU2F3, POU5F1, PPARG, PPARGC1A, PRAME, PRDM2, PRDM5, PRDX1, PRKDC, PRMT5, PROM1, PROX1, PRTFDC1, PSEN1, PSMB8, PTEN, PTGER2,
PTGIS, PTGS2, PTK6, PTPN13, PTPN6, PVR, PYCARD, RAB6C, RAC1, RAD23B, RAP1GAP, RARA, RARB, RARRES1, RASAL1, RASD1, RASGRF1, RASSF1, RASSF10, RASSF2, RASSF5, RB1, RBL2, RECK, RELB,
REST, RFC1, RFX1, RGMA, RING1, RND3, RNF111, RNF2, ROBO4, ROR2, RPS6KA6, RRAD, RREB1, RUNX1, RUNX1T1, RUNX3, RYR1, S100A6, SALL1, SALL4, SAT1, SCGB3A1, SDHC, SDHD, SELENBP1,
SELP, SEMA3B, SENP1, SEPTIN9, SERPINB5, SERPINE1, SETD7, SETDB1, SFMBT2, SFN, SFRP1, SFRP2, SFRP4, SFRP5, SFTPA1, SGPL1, SHANK3, SHC1, SIN3A, SIN3B, SIRT1, SIRT2, SIRT6, SIRT7, SLBP,
SLC12A5, SLC19A1, SLC1A2, SLC22A5, SLC22A8, SLC25A43, SLC26A2, SLC2A1, SLC46A1, SLC5A5, SLC5A8, SLC6A4, SLIT2, SMAD2, SMARCA2, SMARCA4, SMARCB1, SMARCE1, SMCHD1, SMOX, SMPD1, SMS, SMURF2, SMYD3, SNCA,
SNRPN, SOCS1, SOCS2, SOCS3, SOCS6, SOD2, SOD3, SOX1, SOX10, SOX11, SOX2, SOX4, SP1, SPARC, SPI1, SPINT2, SPTBN1, SQSTM1, SRC, SS18, SSTR2, SSX1, ST3GAL6, STAT1, STAT3,
STAT4, STAT5B, SULF2, SUPT6H, SUV39H1, SUV39H2, SUZ12, SYK, SYNM, TAC1, TAF5, TBL1XR1, TBX21, TBX5, TCF21, TCF7L2, TDRD1, TEAD4, TERT, TET1, TET2, TFAP2A, TFF1, TFPI2, TGFB1,
TGFBR1, TGFBR2, TGM2, THBS1, THRB, THY1, TIMP2, TIMP3, TLE1, TLR3, TLR4, TLR8, TMEFF2, TMEM59, TMPRSS2, TNF, TNFRSF11B, TP53, TP73, TPM1, TRARG1, TSC2, TSG101, TSHR, TSIX,
TUBB3, TWIST2, UCHL1, UHRF1, UHRF2, UNC5C, UQCC1, UQCRH, USF2, USP28, UTF1, VAPA, VDR, VEGFA, VHL, VIM, WIF1, WNK2, WNT1, WNT5A, WRN, WT1, XAF1, XPC, YY1,
ZAP70, ZBTB2, ZEB2, ZFHX3, ZMPSTE24, ZMYND10, ZNF148, ZNF154, ZNF160
